# AP-3 adaptor complex

Organism: Saccharomyces cerevisiae S288C
Source: Gene Ontology annotations
Aspect: cellular component
Evidence codes: IBA biological aspect of ancestor; IDA direct assay; IEA electronic annotation; IMP mutant phenotype; IPI physical interaction

A heterotetrameric AP-type membrane coat adaptor complex that consists of beta3, delta, mu3 and sigma3 subunits and is found associated with endosomal membranes. AP-3 does not appear to associate with clathrin in all organisms. In at least humans, the AP-3 complex can be heterogeneric due to the existence of multiple subunit isoforms encoded by different genes (beta3A and beta3B, mu3A and mu3B, and sigma3A and sigma3B).

Genes annotated directly (4):
- APL5 (Apl5p): part of, IMP PMID:9250663; IPI PMID:9250663; IEA; IBA
- APL6 (AP-3 complex subunit beta): part of, IMP PMID:9250663; IPI PMID:9250663
- APM3 (Apm3p): part of, IDA PMID:9250663; IPI PMID:9250663; IBA
- APS3 (Aps3p): part of, IMP PMID:9250663; IPI PMID:9250663

Identifier: GO:0030123
Parent terms: is a AP-type membrane coat adaptor complex
